Relations of Homo sapiens RNF20 in MSigDB transcription factor motif sets, through Pathway Commons

RNF20 has its expression controlled by ELK1; GABPA; GABPB2.